Organism: Mus musculus
Source: Mouse Genome Informatics, Mammalian Phenotype annotations of single-gene genotypes

Genes whose perturbation gives this phenotype (2):
- Adgrv1 (adhesion G protein-coupled receptor V1): Adgrv1<tm1Pwh>/Adgrv1<tm1Pwh> PMID:16775142; Adgrv1<tm1Msat>/Adgrv1<tm1Msat> PMID:17567809
- Myo7a (myosin VIIA): Myo7a<4626SB>/Myo7a<4626SB> PMID:18339676

Phenotype: absent cochlear hair bundle ankle links
absence of the long, single-stranded filaments that form a dense web or mesh around the base of cochlear hair bundles just above the region in which the stereocilia begin to taper down
Identifier: MP:0004582
Parent terms: is a abnormal cochlear hair bundle ankle links morphology
